mantle zone of r10Tr
Mus musculus, Enrichr library Allen Brain Atlas

Set type: genes expressed above or below the brain average in a brain structure
Resource: http://www.brain-map.org/

Up-regulated or higher (301):
2510039O18Rik, A2m, A4galt, Aass, Abcc8, Acoxl, Adamts20, Adamts5, Adap2, Adgrf1, Afm, Agbl1, Agtr1a, Aif1, Ankrd60, Anxa2, Arsi, Asb6, Atg16l2, Atp1a4, Atp6v1g1, Bcam, Bcl7b, Bdkrb2, Bet1,
Bhmt2, Bmpr1b, Btbd16, C11ORF70, C14ORF39, C15ORF48, C16ORF54, C16ORF95, C1ORF53, C2cd2, C5ar1, C7ORF31, C9ORF173, C9ORF89, Ca13, Cacna2d4, Calcb, Capg, Caskin2, Cbx1, Ccdc180, Ccr6, Cd274, Cd46, Cdh3,
Cdkn2aip, Cenpl, Cenpp, Cep57l1, Cfap263, Chic2, Chrne, Cited1, Clca2, Cldn17, Cmc1, Cnfn, Cnot6, Cop1, Cpt1a, Cr1l, Crlf2, Cst11, CST9L, Cyp26b1, Dbh, Dcaf10, Dhcr7, Dnajb7, Dnase1,
Dock8, Dusp28, E2f4, Ebf1, Entpd3, Erich6b, Etv3, F2rl2, Faim, Fan1, Fap, Fbxo36, Fgfr3, Fndc7, Foxd1, Frrs1, Gabra2, Gal, Galnt6, Gas2, Gbx1, Gemin7, Gen1, Gfer, Gfus,
Ggn, Gimap1-gimap5, Gja8, Gk2, Glod5, Glud1, Glyat, Gm2a, Gnaz, Golph3l, Gp2, Grik4, Guca2a, H1f8, H2aj, Hadha, Hepacam, Higd1b, HIST2H2BF, Hmgcll1, Hormad2, Hoxa2, Hoxa3, Hoxa4, Hoxb5,
Hoxb6, Hoxc4, Hoxc6, Hspb1, Htr5a, Ibsp, Ift54, Ikzf1, Ikzf4, Il18rap, Impdh1, Ing5, Iqcf5, Iqsec3, Itgb1bp2, Itgbl1, Izumo1r, Kansl1l, Kcna5, Kcnh5, Kcnip1, Kcnj14, Kcnq1, Kctd5, KIAA0895,
KIAA1919, Kl, Klc4, Krt81, Lfng, Lims2, LOC101928991, Loxl2, Lpar6, Lrp12, Lrrc34, Lrrc8e, Lrriq4, Lyg1, Lyzl6, Ebf3, Mc4r, Mgat4a, Mlxipl, Mmp25, Mos, Morc4, Mpz, N4bp2, Neurl3,
Nfam1, Nfatc2ip, Nfe2l2, Nmu, Odad2, Osgepl1, Pam16, Paqr3, Pax8, Pcdhb11, Pcdhb2, Pdlim2, Pfkfb1, Pgap1, Phox2b, Pinx1, Pknox1, Pla2g12a, Pla2g2d, Plcd4, Pld5, Plin2, Pm20d2, Pms2, Pold3,
Polg2, Polm, Ppil1, Ppil6, Ppwd1, Prdm14, Prox2, Ptcra, Ptgfr, Pgf, Pthlh, Ptpn18, Ptpn7, Pwwp3a, Rab38, Rabep2, Ralgps1, Rarres1, Rasal3, Rassf7, Rbm19, Rilp, Rnase11, Rnaseh2a, Rnf20, Rrh,
Rspo4, Sall3, Samd4, Sart1, Scube3, Sema5b, Septin10, Sertad3, Sfmbt2, Sgpp1, Sh2d4a, Shh, Shld2, Sirt6, Skp2, Slc10a4, Slc18a3, Dda1, Slc22a6, Slc22a8, Slc34a1, Slc40a1, Slc6a16, Slco1c1, SLCO6A1,
Sned1, Snx22, Spata20, Spg7, Spz1, Sync, Taf13, Tagln2, Tas1r3, TAS2R4, TAS2R41, Tbc1d12, Tbx6, Tgfbrap1, Thg1l, Thumpd2, Timm17a, Tmed6, Tmem171, Tnfsf13b, Tnni2, Tns4, Tomm40, Topors, Trim29,
Trmt2b, Troap, Tsc22d4, Txlng, Ubash3a, Ubtd1, Ubxn10, Ubxn7, Vars2, Vit, Vpreb3, Vsx2, Wif1, Wnt5b, Xkr9, Yod1, Ywhaz, Zc3h6, Zfp24, Zfp354c, Zfp503, Zfx, ZNF384, ZNF438, ZNF729

Down-regulated or lower (300):
Aacs Ablim3 Acad10 Acer3 Adipoq Ahr Aldh3a2 Ammecr1l Anxa13 Ap3m2 Apbb3 Arcn1 Arfgap3 Arid3b Arl2bp Armcx2 Arpc3 Atad1 Atp6v0d1 Atp6v1f Aup1 Bbs4 Bbs9 Blk Bod1
Brip1 Brox Bzw1 C10ORF32 C12ORF10 C12ORF45 C17ORF85 C19ORF43 C6ORF62 C7ORF43 Ca5a Cabin1 Calhm2 Cbx7 Cby1 Cd63 Cd69 Cdc42ep2 Cdk20 Chac2 Chaf1a Clp1 Cnot6l Cog2 Cog8
Commd3 Comt Copz1 Cort Cotl1 Cpa3 Cpxm2 Creb3 Crhbp Csnk1e Cxxc4 Cybb Cyc1 CYP3A5 Dcaf13 Dclre1b Dctn3 Ddx24 Ddx39a Dgkg Dhx30 Dnajb11 Dnajc10 Dvl1 Dync2li1
Echdc1 Eci1 Ect2 Edc4 Egfl7 Eif2b2 Eif3l Eif4e2 Eif5a Elf1 Elfn2 Enox1 Enpp3 Eps8l2 Ergic1 Esco1 Exosc7 Fam110a Fam20b Fcrla Fermt2 Fga Fkbp1a Flcn Fmo1
Foxo3 Fry Gabra1 Gal3st1 Gamt Gapvd1 Gast Galt Glb1 Glt6d1 Gpr50 Gps1 Gramd1a Grn Hbs1l Hcfc1 Herc1 Hnrnpk Hook2 Hsd3b7 Hsp90aa1 Inha Iqgap1 Isca1 Ivns1abp
Kbtbd7 KIAA0226 Kif18a Klhl20 Kras Kti12 Lactb2 Lect2 Lin37 Lmbr1 Lmbrd1 LOC100506944 Loxl3 Lrrn3 Lsm5 Luc7l Mat2a Mau2 Mccc2 Mcrip1 Mdfi Med27 Mertk Mettl16 Mfap3
Mical2 Mis12 Mkrn2 Mlycd Mprip Mrps16 Mrps26 Mrps27 Mrps31 Mta1 Mtif2 Mttp Nck2 Ncoa3 Ndel1 Ndufaf3 Neil1 Nhlh2 Niban1 Nlk Nme6 Nme7 Npepps Nudc Nudt1
Or4q3 Otos Oxsm P4ha1 Pa2g4 Pacrgl Pafah1b2 Pank1 Park7 Pcbp4 Pcgf1 Pdcd5 Pdcl2 Pdzd4 Pdzrn4 Phlda1 Phtf2 Pik3ip1 Pip4k2b Pkm Polb Ppp4r4 Prr12 Ptges2 Ptprn2
Pygo1 Rab24 Rap2a Rarg Rchy1 Relch Rfwd3 Rhbdl1 Rnase13 Rnasek Rnf14 Rnf180 Rpl13 Rpl22 Rpl28 Rps14 Rps3 S1pr1 Sdhc Selenom Senp2 Senp6 SERPINA1 Setd3 Setx
Sfi1 Sfxn2 Sh3d19 Sh3rf2 Slc1a5 Slc25a27 Slc25a42 Slc37a3 Slc39a10 Slc61a1 Smap1 Smg7 Snrnp70 Spats2 Spcs1 Spred1 St18 St3gal4 St6gal2 Stat6 Stk16 Syngr1 Sys1 T Tbc1d13
Tbc1d8 Tcp11l2 Tcta Tdrd5 Tef Tln1 Tm4sf5 Tm9sf3 Tmco6 Tmed10 Tmeff2 Tmem183a Tmem200a Tmem245 Tmem50a Tnfrsf17 Trit1 Trpm6 Trpt1 Tsga13 Ttk Ttc5 Tubgcp2 Tubgcp3 Tubgcp5
Tusc3 Txndc12 Ube2a Ube2h Unkl Upb1 Upf1 Upk3a Usp4 Vmac Vps26a Vps33a Vti1b Wdr26 Wdr48 Wdr5 Wrnip1 Xpc Zap70 Zfp207 Zfp280d Zfp287 Zgpat ZNF236 ZNF644
